# structural molecule activity

Organism: Homo sapiens
Source: miEAA, miRPathDB GO Molecular function mature

microRNAs (9):
hsa-miR-100-5p, hsa-miR-1180-3p, hsa-miR-1301-3p, hsa-miR-29a-3p, hsa-miR-29b-3p, hsa-miR-29c-3p, hsa-miR-615-3p, hsa-miR-652-3p, hsa-miR-744-5p
